GAD Gene-Disease Associations
Organism: Homo sapiens
Source: Harmonizome
Gene-disease associations curated from genetic association studies

bone neoplasms; fibrous dysplasia, polyostotic; ossification, heterotopic; osteoma; pseudohypoparathyroidism; skin neoplasms; syndrome: GNAS
  disease cluster belonging to disease group cancer (Genetic Association Database)
melanoma; neoplasms, multiple primary; nevus; skin neoplasms: BRAF, MC1R
  disease cluster belonging to disease group cancer (Genetic Association Database)
cholesterol, hdl; apoai: PON1
  disease cluster belonging to disease group metabolic (Genetic Association Database)
neovascularization, pathologic; retinal vasculitis: IFNG, IL10, TNF
  disease cluster belonging to disease group vision (Genetic Association Database)
alzheimer disease; alzheimer's disease; cardiovascular diseases; vitamin b 12 deficiency: APOE
  disease cluster belonging to disease group cardiovascular (Genetic Association Database)
heart diseases; hemorrhage: F2, F5
  disease cluster belonging to disease group cardiovascular (Genetic Association Database)
arrhythmias, cardiac; hypertrophy, left ventricular; leopard syndrome: PTPN11, RAF1
  disease cluster belonging to disease group cardiovascular (Genetic Association Database)
apoplexy; brain ischemia; stroke; thrombophilia: F2, F5
  disease cluster belonging to disease group cardiovascular (Genetic Association Database)
myocardial infarct; cholesterol, hdl: APOA5
  disease cluster belonging to disease group cardiovascular (Genetic Association Database)
cardiomyopathy; heart failure; sudden death: LMNA
  disease cluster belonging to disease group cardiovascular (Genetic Association Database)
hearing loss, sensorineural; hearing loss, sudden: GSTM1, GSTT1
  disease cluster belonging to disease group unknown (Genetic Association Database)
chromosome aberrations; chromosome abnormality; dna damage; neoplasms: APEX1, OGG1, XRCC3
  disease cluster belonging to disease group cancer (Genetic Association Database)
gastric ulcer, hiv, malaria: CYP2C19
  disease cluster belonging to disease group pharmacogenomic (Genetic Association Database)
activated protein c resistance; hellp syndrome: F2, F5, MTHFR
  disease cluster belonging to disease group hematological (Genetic Association Database)
premature ovarian failure; lupus nephritis: CYP2B6, CYP2C19, CYP2C9, CYP3A5
  disease cluster belonging to disease group reproduction (Genetic Association Database)
sleep disorders; body mass: HTR2A, HTR2C
  disease cluster belonging to disease group other (Genetic Association Database)
kidney transplant; cyclospoine pharmacokinetics; heart transplant: ABCB1, CYP3A4, CYP3A5
  disease cluster belonging to disease group pharmacogenomic (Genetic Association Database)
diabetes mellitus type ii; diabetes mellitus, type 2; hypertension: ACE, AGT, AGTR1
  disease cluster belonging to disease group metabolic (Genetic Association Database)
chromosomal instability; immunologic deficiency syndromes; lymphoma, non-hodgkin; microsatellite instability: BRAF, KRAS
  disease cluster belonging to disease group unknown (Genetic Association Database)
adenocarcinoma; neoplasms, prostatic; prostatic hyperplasia; prostatic neoplasms: GSTP1
  disease cluster belonging to disease group cancer (Genetic Association Database)
alveolar bone loss; dental fistula; periodontitis: IL1A, IL1B
  disease cluster belonging to disease group unknown (Genetic Association Database)
negative affective facial stimuli: HTR1A, HTR2A, SLC6A4, TPH2
  disease cluster belonging to disease group psych (Genetic Association Database)
polycythemia vera; thrombocythemia, hemorrhagic; thrombosis: F2
  disease cluster belonging to disease group unknown (Genetic Association Database)
cardiomyopathy, nonfamilial hypertrophic: PLA2G7
  disease cluster belonging to disease group cardiovascular (Genetic Association Database)
fatigue syndrome, chronic: ACE, CRHR1, HTR3A, HTR4, IL17F
prion susceptibility: PRNP
  disease cluster belonging to disease group neurological (Genetic Association Database)
neoplasms; decreased cancer risk: CXCL8
  disease cluster belonging to disease group cancer (Genetic Association Database)
clonal t-cell large granular lymphocyte disease: PIGA
  disease cluster belonging to disease group other (Genetic Association Database)
body weight; diabetes mellitus type ii; diabetes mellitus, type 2; insulin resistance; obesity: HNF1A
  disease cluster belonging to disease group metabolic (Genetic Association Database)
cardiovascular diseases; pulmonary disease, chronic obstructive: COL1A2
  disease cluster belonging to disease group cardiovascular (Genetic Association Database)
